sphinganine-1-phosphate aldolase activity
Candida albicans SC5314, Gene Ontology annotations

Catalysis of the reaction: sphinganine 1-phosphate = phosphoethanolamine + palmitaldehyde.

Identifier: GO:0008117
Parent terms: is a aldehyde-lyase activity
Aspect: molecular function
Evidence codes: IBA biological aspect of ancestor

Genes annotated directly (1):
- CAALFM_C303680WA (sphinganine-1-phosphate aldolase): enables, IBA
